Organism: Macaca mulatta
Source: Gene Ontology annotations
Aspect: molecular function
Evidence codes: IBA biological aspect of ancestor; IEA electronic annotation

Genes annotated directly (1):
- TRPA1 (transient receptor potential cation channel subfamily A member 1): enables, IBA; IEA

Genes annotated directly: enables, IEA (7):
- RYR3 (ryanodine receptor 3)
- RYR1 (ryanodine receptor 1)
- ITPR2 (inositol 1,4,5-trisphosphate receptor type 2)
- RYR2 (ryanodine receptor 2)
- TRPM2 (transient receptor potential cation channel subfamily M member 2)
- ITPR3 (inositol 1,4,5-trisphosphate receptor type 3)
- ITPR1 (inositol 1,4,5-trisphosphate receptor type 1)

Further genes annotated to more specific terms (7):
BNIP1, MCOLN1, MCOLN2, MCOLN3, PKD2, TPCN1, TPCN2

GO term: intracellularly gated calcium channel activity
Enables the transmembrane transfer of a calcium ion by a channel that opens when a specific intracellular ligand has been bound by the channel complex or one of its constituent parts.
Identifier: GO:0015278
Synonyms: calcium-release channel activity
Parent terms: is a intracellularly ligand-gated monoatomic ion channel activity; is a ligand-gated calcium channel activity
Child terms with annotated genes: inositol 1,4,5-trisphosphate-gated calcium channel activity (3); calcium-induced calcium release activity (5); NAADP-sensitive calcium-release channel activity (5)
